microRNA set: SNRNP70
Species: Homo sapiens
Database: miEAA, NPInter precursor

microRNAs (13):
- hsa-mir-150
- hsa-mir-24-1
- hsa-mir-107
- hsa-mir-421
- hsa-mir-122
- hsa-mir-320a
- hsa-mir-148b
- hsa-mir-6838
- hsa-mir-148a
- hsa-mir-222
- hsa-mir-6766
- hsa-mir-29c
- hsa-mir-451a
